Organism: Homo sapiens
Source: DSigDB
Evidence: PubChem bioassay activity

Targets (3):
- ESR1 (estrogen receptor 1): Potency 11.8832 uM; ER Potency (uM) 19.5704 uM
- TDP1 (tyrosyl-DNA phosphodiesterase 1): Potency 2.3715 uM
- AR (androgen receptor): Potency 3.378 uM; Ratio Potency (uM) 3.64749 uM; AR Potency (uM) 8.7418 uM

Compound: Irinotecan hydrochloride
